Organism: Homo sapiens
Source: miEAA, NPInter mature

microRNAs (7):
hsa-miR-143-3p, hsa-miR-4770, hsa-miR-219a-5p, hsa-miR-6088, hsa-miR-9-5p, hsa-miR-193b-3p, hsa-miR-4782-5p

microRNA set: NONHSAG035077
